Organism: Homo sapiens
Source: Alliance of Genome Resources disease annotations
Evidence codes: IAGP association of genotype and phenotype; IEA electronic annotation; IEP expression pattern

Associated genes (3):
- IL6 (interleukin 6): marker, IEP PMID:23969418
- NOTCH1 (notch receptor 1): implicated, IAGP PMID:16025100; IAGP
- ENPP1 (ectonucleotide pyrophosphatase/phosphodiesterase 1): marker via orthology, IEA based on Enpp1 (Rno)

Disease: aortic valve disease 1
A bicuspid aortic valve disease that has material basis in heterozygous mutation in the NOTCH1 gene on chromosome 9q34.
Identifier: DOID:0080333
Synonyms: AOVD1
Parent terms: is a autosomal dominant disease; is a bicuspid aortic valve disease; is a congenital heart disease; is a Calcification of Aortic Valve
